Organism: Bos taurus
Source: Gene Ontology annotations
Aspect: biological process
Evidence codes: IEA electronic annotation; ISS sequence or structural similarity

Genes annotated directly (4):
- GATA3 (GATA binding protein 3): involved in, ISS
- KRIT1 (KRIT1 ankyrin repeat containing): involved in, ISS
- SCG2 (secretogranin II): involved in, ISS; IEA
- TEK (TEK receptor tyrosine kinase): involved in, ISS

Genes annotated directly: involved in, IEA (14):
- MAPK7 (mitogen-activated protein kinase 7)
- IL4 (interleukin 4)
- TNIP2 (TNFAIP3 interacting protein 2)
- GATA2 (GATA binding protein 2)
- PAK4 (p21 (RAC1) activated kinase 4)
- RAMP2 (receptor activity modifying protein 2)
- FGG (fibrinogen gamma chain)
- PDPK1 (3-phosphoinositide dependent protein kinase 1)
- NFE2L2 (NFE2 like bZIP transcription factor 2)
- KDR (kinase insert domain receptor)
- IL10 (interleukin 10)
- TNFAIP3 (TNF alpha induced protein 3)
- IL13 (interleukin 13)
- ANGPT1 (angiopoietin 1)

GO term: negative regulation of endothelial cell apoptotic process
Any process that stops, prevents or reduces the frequency, rate or extent of endothelial cell apoptotic process.
Identifier: GO:2000352
Synonyms: negative regulation of apoptosis of endothelial cells; negative regulation of endothelial cell programmed cell death by apoptosis; negative regulation of killing of endothelial cells; negative regulation of programmed cell death of endothelial cells by apoptosis; negative regulation of programmed cell death, endothelial cells
Parent terms: is a negative regulation of apoptotic process; is a regulation of endothelial cell apoptotic process
Regulates: negatively regulates endothelial cell apoptotic process
